# GOBP_INTERLEUKIN_6_PRODUCTION

Organism: Homo sapiens
Source: MSigDB 2026.2.Hs, GO biological process

interleukin-6 production

Members (156):
MIR26A1 C1QTNF4 LGALS9 ORM1 CD74 IL17RC NLRC3 MIR19B1 CX3CL1 IL6 SELENOS AIF1 F2RL1 CD200R1 MIR657 POU2F2 LILRA2 RIPK2 SYT11 ARRB1 IL27RA MIR98 DEFB124 MIR105-1 LEP
BTK MAPKAPK2 LBP EOLA1 DHX35 TNFSF4 ARHGEF2 FOXJ1 NMBR TLR8 NOS2 TLR6 TRPV4 IL10 MIR766 DHX9 F2R RIGI AFAP1L2 CD200 MIR140 MIR708 IL1B BSG UCN
APP MIR92A1 NMB TYROBP CLEC7A TWIST1 TSLP MIR365A MIR19A C1QTNF3 MIR149 IFNG AGER TNFAIP3 TLR9 INAVA SCIMP TLR4 IL17A LILRA5 SELENOK MIR217 SLAMF1 RAB7B HYAL2
CD24 NLRP12 RELA MAVS BPI IL1A KLF2 SIGLEC16 ISL1 IL1RAP IL33 MIR361 NR1H4 ARRB2 CSK PTPN22 IL6R AKIRIN2 LILRB2 MIR195 EREG ZC3H12A GBA1 GHRL MIR204
TLR7 LPL IL17D GAS6 SETD4 POU2AF1 SYK ELF4 MIR206 PTPN6 MIR338 CAPN2 TREM2 CARD9 STAT3 PLCG2 CYBA HAVCR2 SIRPA IL17RA PYCARD WNT5A TGFB1 TLR1 HLA-B
NOD2 NLRP10 BCL10 IRAK3 MYD88 HMGB1 MIR132 SPHK2 MAPK13 GHSR SOCS5 XBP1 TNF TLR2 LAPTM5 MIR146A TIRAP MIR101-1 IFIH1 IL16 CD47 ARID5A IL17F C5AR2 MIR181A2
HSPD1 LILRB4 MIR144 IL37 NCKAP1L TLR3

Exact source: GO:0032635
